ERF (ETS2 repressor factor)
Homo sapiens, ChEA3 tissue library, lymphatic

Content: genes co-expressed with the factor in samples of this tissue

Co-expressed genes (300):
TP53INP2, SLC45A1, PNMA1, THRA, NACAD, SBDS, PNPLA2, MIDN, EMD, SRF, JUNB, TMEM88, CH507-42P11.8, PLK3, GSK3A, FSTL3, GADD45B, TAMALIN, TPRG1L, LTBP3, FIBCD1, PER1, PRRT1, MINK1, RTL5,
SLC2A4RG, FOSL2, POFUT2, KLF9, ARHGEF15, NLGN2, EFEMP2, NFIX, DUSP8, CSRNP1, DLST, SLC25A23, KDELR1, NUMBL, MCL1, CSNK1E, SDF4, ZCCHC14, KLF16, CITED2, WDR45B, CYTH2, GIPC3, SYNPO, ZYX,
PGRMC2, PTMS, INAFM1, JUND, WIZ, PPP2CB, SLC25A28, DVL3, NFE2L1, CCN1, GNL1, PLD2, HIPK4, EGFL8, TEAD3, CHMP4B, CD34, CYB5R3, TSPYL2, TEAD2, SLC1A7, PCBP4, NR4A1, EMP1, PPT2,
CIMAP1D, DUSP1, MT1E, PDLIM1, CRTAP, SNAI1, METRNL, NGF, BTBD6, CTIF, SH3GL1, SORBS3, MAPK3, PPDPF, DEPP1, RING1, FBXL7, TIMP2, CROCCP1, CYGB, DMPK, ZFAND3, RND3, SOCS3, CEP170B,
NFIL3, PLPPR2, KCNK7, IER5L, SEC63, CDC42EP1, BCAM, RP11-693N9.2, ABL1, SMPD1, TCF7L1, ZFAND5, MAPK7, FOXC2, C11orf96, CCL2, NFATC4, RAB5C, RRAS, ARAP3, SOX18, RP11-395L14.13, SPSB1, MLLT1, MARVELD1,
PDLIM4, DUSP5, SLC25A25, ITPRIP, PDLIM7, JUN, SOX7, MYLIP, CSNK1D, ASXL1, SLC12A4, MT-ND4, RAB11FIP3, BCL3, C1orf198, HR, ZC3H7B, EGR1, RAC1, C1QTNF1, CERCAM, BCAR1, TGFB3, LAPTM4A, CYTH3,
NSMF, DVL1, MT-ND2, MMP28, ARHGDIA, RBPMS2, TCEAL4, SOD3, MEDAG, NFE2L2, ZBTB22, C1QTNF4, NBL1, PRKCSH, MT1A, RGCC, UBALD1, MAP3K11, NNMT, PPIC, TNS2, RP11-779O18.2, RYBP, HABP4, FBLIM1,
FBLN2, HTR7, TRIB1, FBXO17, ITGA7, COL5A3, MTCH1, CEBPB, LMNA, PALM, MYPOP, FOXO4, IQCJ-SCHIP1, AEBP1, MYC, GPRC5B, MOB2, ATF4, FAM131B, RBPMS, CCDC9, ERICH4, INHBB, DOK5, NME4,
SKI, ZNF598, TUBB2A, GNAT1, LOX, MT-CO3, MT1JP, LMX1A, DAP, PHF13, SCGB3A1, ITPKC, LAMP1, RAMP2, HEXIM1, VEGFB, MMP23A, SYNGAP1, H1-0, MAP3K6, C3orf36, BCL2L2, AQP1, DAB2IP, RP11-641D5.1,
SMARCD3, COL6A2, CX3CL1, TCF15, CD248, SIN3B, CARM1, SHISA4, FAM43B, CPE, PIP5K1C, PCDHGC3, RHOJ, ERRFI1, SLC39A13, CH25H, DMTN, MT-CO2, NHERF2, DNAJB6, PXDC1, CDC42EP2, UBAC1, COL16A1, RUSF1,
IGFBP4, STX5, ABHD17A, PALMD, UBQLN4, PRKAG2, TULP2, A4GALT, PHF1, PPP1R12C, GNAI2, ZFP36, KANK2, SOX15, SYNDIG1, LHFPL6, MXRA8, TSPAN18, MSRB3, CTD-2576F9.1, CHADL, HSPB8, EVA1C, FRS3, RARA,
PARVA, DNAJB5, TMEM109, DNAJB4, ACKR3, GAS2L1, PEA15, THBD, SHB, EHD2, NDFIP1, MRAS, LTBP4, C11orf91, ATF3, B3GNT5, PRR14, C2CD4B, FBXO31, DOCK6, CNOT12, CASKIN2, GAS6, DPT, GADD45A
